histoblast
Drosophila melanogaster, FlyBase phenotype annotations (phenotypic class, or the anatomical structure affected)

A progenitor cell found in the larval epidermis that produces the adult external abdomen. These cells are part of the larval epidermis, secrete cuticle and contribute to larval epithelial patterning. They can be distinguished from the larval epidermal cells due to their small size and the fact that they remain diploid (Martinez Arias, 1993).

Identifier: FBbt:00001789
Parent terms: is a somatic precursor cell; is a dorsal ectoderm derivative; part of histoblast nest

Genes whose perturbation gives this phenotype (7):
- Cdk1 (Cyclin-dependent kinase 1): Cdk1<B47> PMID:8620832
- esg (escargot): esg<35Ce-3> PMID:8620832; esg<05729> PMID:8620832
- lmgA (lemming A): lmgA<03424>
- Mad (Mothers against dpp): Mad<1> (somatic clone) PMID:20226662
- Myb (Myb oncogene-like): Myb<2> PMID:11807028
- shg (shotgun): shg<Ubi-p63E.sgGFP> (somatic clone) PMID:20226662
- tkv (thickveins): tkv<4> (somatic clone) PMID:20226662
